Organism: Caenorhabditis elegans
Source: Alliance of Genome Resources curated wild-type expression

Genes expressed here (1):
- dig-1 (Mesocentin): (Nematoda Life Stage, in situ reporter) PMID:16887823

Structure: SM1L.aa
post-embryonic cell of pedigree SM1L.aa
Identifier: WBbt:0007285
Parent terms: is a post-embryonic cell
